Gene set: Systemic Scleroderma
Species: Homo sapiens
Database: Enrichr library DisGeNET
Set type: genes associated with a disease
Resource: https://www.disgenet.org

Genes (561):
MIR29A, EMG1, SS18L1, PTP4A1, SLC33A1, PDE4A, TNFRSF9, CCL18, SELE, TOP1, BPI, PSORS1C1, MIR150, ITGAV, MAPK14, PXK, SLC27A5, S100A7, CDC42, LOC105369230, XRCC4, PRRT2, OAS2, OASL, SEMA6A,
XRCC1, IGFBP5, XCL1, ZBP1, ST3GAL1, MTHFR, UBE4B, ALOX5, DOK5, EDNRB, DSG2, MMRN1, SLC11A1, STN1, PTBP1, TGFBR2, KLK1, IL10, VEGFA, RNF19A, EGFR, SMURF2, CD276, HPRT1, TRBV20OR9-2,
CXCL10, AGTR1, PTX3, PSS, EGF, TREX1, CCL19, RBMS3, NOS3, SMAD4, HLA-DRB5, ALOX5AP, TWIST1, NFIC, ACVRL1, CD46, EBI3, CXCR2, SHH, CNR2, AGER, IL16, BMPR2, IFIT1, AHSA1,
CD69, AGT, ITGB8, TRB, TNFSF13, MIR202, SLC6A4, TAB1, KIAA0319L, PEDS1-UBE2V1, EPHB2, NFKB1, SMAD3, ANKS1A, AIMP2, SNAI2, GNE, NFE2L2, CASP3, MT-CO2, STAT3, AKT1, NOS2, POMC, IGFBP3,
JUNB, IRF8, SUMO1, JUN, SERPINH1, SLCO6A1, KRT20, CTSG, RNPS1, IL9, TRBV3-1, PLAU, MSN, ITGAM, SMAD1, TNF, CTSV, NAT2, ZNRD2, BANK1, CX3CL1, CD70, IL17D, MSH5-SAPCD1, CCR7,
SKOR1, DNASE1L3, H4C9, NFIX, KIR2DL2, MECP2, KIR2DS2, MET, TIMP3, MT1G, PTGS2, TAS2R13, CTSL, TERC, PIK3CG, CCL27, IL12A-AS1, NOTCH4, MIR151A, TP53, CRISP2, CRK, HSP90AA1, TRBV20-1, CDR3,
WNK1, SNRNP70, SSNA1, ATF3, PLG, HLA-DQA1, KRT1, SERPINA1, CD44, SRRM2, MUC2, STAT4, PDGFB, ACE, CD58, THY1, FBRS, CCL2, WRN, GREM1, RXRB, TGFBI, PDGFA, HLA-DPB2, TRBV28,
SERPINE1, CENPB, MSC, HTR2A, IL23A, ITGA2, H4C14, RELA, CASP1, HPGDS, PLCL2, TNC, CXCL8, MIR196A1, GRN, H4C12, IFNAR2, EGR2, RHOB, NR0B1, CD68, MMUT, ZNF436, UTS2, S1PR5,
KCNA5, AIF1, ST6GAL1, TNFSF10, HLA-B, HLA-C, HIF1A, TNFRSF8, PMP22, COL3A1, IFNG, SSB, CCR8, PTPN22, SDS, GDF15, ITGB3, MSH5, CCN2, IL17F, PRSS55, IRF7, DHX16, HLA-A, EGR3,
CD40LG, TNFRSF1A, HLA-DRA, RORC, SIRT7, TTN, CCR2, H4C3, FOSL2, PPARG, SERPINE2, ADAM17, PPIG, SPAG9, TSSK1B, KDR, RNPC3, THBS1, FOS, KIR3DL2, SFRP4, EXOSC10, MUC22, IL6ST, H4C1,
HSPA1L, CENPE, TSHR, C20orf181, TGFB1, ATG5, MX1, DDX19A, TLR2, CTLA4, GRAP2, HOXA9, WDR11, HLA-DRB1, KIR3DL1, NPPB, ENG, MIF, CD226, DDR2, EGR1, MIP, DKK1, SMURF1, ATP8B4,
MIR193B, ZNF569, PRKCD, APOE, MAK16, SMN1, MUC5B, IL6, SMAD7, MRTFA, MYB, UBE2V1, PIK3CD, DLL1, KLF5, FLT1, INTS4, TNXB, ITGB2, ITGA5, SERPINA13P, TBX21, KLK12, MYC, SP1,
BLM, HLA-DQB1, SEMA4D, CYP2D6, CYBA, TNFSF13B, HSPA4, ATM, H4C6, COL1A2, LIFR, PSORS1C2, IL12RB2, CD72, TAGLN, CD19, STING1, ACTA2, IL13RA1, H4C4, IL2, SFTPB, TNFAIP3, MIR206, CXCL6,
SRPK2, GDE1, IL1RN, TSIX, SIRT1, GSDMA, TRIB3, SPP1, BCL2, FAS, ITGAL, DECR1, CYBB, PLAUR, NANOS2, EFEMP2, IL1B, SMOC1, CEL, PTK2B, MIR155, MMP2, CXCR4, FBN1, PNO1,
FAM167A, IL17A, WIF1, PLOD2, SMAD2, PEDS1, GEM, TRAF6, WNT1, PTPN1, FCGR2A, MIR21, DNMT1, COMP, FCAR, ZNF253, YY1, IL13, CRP, EDN1, FN1, GATA3, ECE1, TGFBR1, CD28,
MMP10, SIGLEC1, WNT2, IL1A, CAV1, CENPA, SUV39H2, HP, SRF, RTCA, HSP90AB1, RARRES2, FLII, NOS1, CCNA2, NLRP3, ZNF629, PLD4, GORASP1, LRRC34, SYT1, IL2RB, TSPY1, IL22, TNFRSF4,
CCN1, TAP2, MMP3, TAP1, CD1A, ABL1, MYBL2, F2R, MMP1, IGF1, RBM45, WHR1, SOX5, SEPTIN2, IFNL1, CCL5, IFNA1, CSAD, GSK3B, HAX1, TIMP1, ISG20, DDX46, CSF1, GDF6,
CD40, HGF, SEMA7A, CD14, GSTM1, JUND, IL2RA, EDNRA, H4C2, IRF5, IL13RA2, MPZ, PDGFRB, ICAM2, PIK3CA, RREB1, FCGR3A, TNFSF14, TNPO3, CDH11, GATA6, LRPPRC, FGF2, CYP2B6, TLR8,
SLPI, EGFL7, IRAK1, MAPK1, PRL, H4C5, YBX1, IFNAR1, HLA-DPA1, VIPR2, TSPY10, CXCL12, PARP9, ICAM1, HLA-G, FLI1, TNFSF4, MIR30A, IL18, CNR1, POLR3A, PPP3CA, TNNC1, H4C15, GZMA,
BICD2, H4C11, CBL, SMN2, VIP, IFN1@, CX3CR1, IL21, TSPY3, MAP2K7, TGFB2, PGR-AS1, AIRE, PIK3C2B, H4C13, H4C16, PSMB6, IL23R, CD22, IFNA13, RBFOX2, ADORA2A, REN, MMP9, TIMP4,
SELP, CHRNA9, BTG3, LIAS, TIMP2, GABPA, CAPG, TLR4, CCL7, FOXP3, TSLP, MS4A1, WNT3, CAST, IL33, CCR6, PGGT1B, HT, RO60, IL4, CD247, VWF, SDC2, MAPK3, TSSK2,
GSTK1, ZNF763, FBL, CENPC, MIR142, PIK3CB, FOSB, EDA, HLA-DPB1, MCM7, UBE4A, CSF2, TNIP1, MMP14, PTPRC, CEBPZ, HRAS, MMP12, MTR, CXCR1, POLDIP2, COL1A1, SRY, GLB1, SPARC,
NLRP1, PDGFRA, NDN, H4C8, SPZ1, FKBP1A, JAZF1, SFRP1, TSPY4, BLK, MIR618
